Breast cancer pathway
Homo sapiens, Harmonizome dataset WikiPathways Pathways 2024

Link: https://www.wikipathways.org/pathways/WP4262.html
Set type: pathway
Association: protein-pathway associations from curated pathways
Measurement: association by literature curation

Genes (154):
DDB2, CDKN1A, RAD51, WNT5A, WNT7A, GADD45G, FGF21, PIK3CD, SP1, FGF17, SHC2, SOS1, PIK3R2, FGF16, ERBB2, FRAT2, NOTCH4, CTNNB1, GADD45B, RPS6KB1, RAD50, AXIN1, MAPK3, NOTCH1, RB1,
POLK, SHC3, FLT4, FGF23, LEF1, TCF7L2, ARAF, MAP2K1, FZD5, HEY1, DLL4, MAP2K2, DLL3, FZD1, MTOR, BRAF, E2F3, FZD6, WNT11, FZD8, WNT1, KRAS, JAG2, FGF20, AKT3,
FOS, ATM, PARP1, EGF, TP53, TCF7, CSNK2A2, PIK3R3, WNT2, WNT3, APC2, NFKB2, WNT2B, BAK1, CSNK2A1, HRAS, NBN, WNT7B, FGF1, SKP1, CETN3, PGR, ESR2, LRP6, FZD9,
CSNK2B, MAPK1, WNT10A, CCND1, HEYL, EGFR, DVL2, NOTCH2, FGFR1, WNT16, LRP5, SHC1, FGF9, HES5, TNFSF11, FGF6, FGF2, GRB2, SOS2, FGF10, RAF1, ATR, CDK4, ESR1, GADD45A,
NCOA3, FZD10, NCOA1, IGF1, FZD3, DVL1, DLL1, PIK3CA, CSNK2A3, FGF19, MYC, JUN, FGF18, CDK6, WNT3A, E2F2, WNT10B, RPS6KB2, FGF3, BRCA2, AXIN2, HES1, FZD7, NOTCH3, AKT1,
FGF4, FGF5, MRE11, TCF7L1, WNT6, FRAT1, WNT5B, CSNK1A1L, BRCA1, IGF1R, BAX, PIK3R1, AKT2, CSNK1A1, SHC4, FGF8, E2F1, PTEN, KIT, APC, GSK3B, HEY2, FZD2, SFRP4, DVL3,
NRAS, WNT4, FGF7, FGF22
